# DDX31

Organism: Homo sapiens
Source: miEAA, NPInter precursor

microRNAs (8):
- hsa-mir-210
- hsa-mir-107
- hsa-mir-181d
- hsa-mir-98
- hsa-mir-320a
- hsa-mir-196a-2
- hsa-mir-181c
- hsa-mir-6838
